GO term: associative learning
Species: Macaca mulatta
Database: Gene Ontology annotations
Description: Learning by associating a stimulus (the cause) with a particular outcome (the effect).
Identifier: GO:0008306
Synonyms: classical conditioning; conditional learning; conditional response; Pavlovian conditioning
Parent terms: is a learning
Child terms with annotated genes: olfactory learning (1); visual learning (9); conditioned place preference (1)
Aspect: biological process
Evidence codes: IBA biological aspect of ancestor; IEA electronic annotation

Genes annotated directly (3):
- SHANK1 (SH3 and multiple ankyrin repeat domains 1): involved in, IBA; IEA
- SHANK2 (SH3 and multiple ankyrin repeat domains 2): involved in, IBA
- SHANK3 (SH3 and multiple ankyrin repeat domains 3): involved in, IBA; IEA

Genes annotated directly: involved in, IEA (8):
- RAPGEF3 (Rap guanine nucleotide exchange factor 3)
- RELN (reelin)
- BRSK1 (BR serine/threonine kinase 1)
- CLSTN2 (calsyntenin 2)
- LGMN (legumain)
- MECP2 (methyl-CpG binding protein 2)
- MAP1A (microtubule associated protein 1A)
- DRD2 (dopamine receptor D2)

Further genes annotated to more specific terms (11):
- ADCY3 (adenylate cyclase 3)
- CHRD (chordin)
- CHRNB2 (cholinergic receptor nicotinic beta 2 subunit)
- DEAF1 (DEAF1 transcription factor)
- FOXB1 (forkhead box B1)
- NDST1 (N-deacetylase and N-sulfotransferase 1)
- NETO1 (neuropilin and tolloid like 1)
- NOG (noggin)
- SLC1A1 (solute carrier family 1 member 1)
- TAFA2 (TAFA chemokine like family member 2)
- TUBA4A (tubulin alpha 4a)
